Organism: Mus musculus (genes given as human orthologs)
Source: Harmonizome dataset ENCODE Histone Modification Site Profiles (part 2 of 3)
Set type: histone modification site profile
Association: gene-histone modification site profile associations by modification of histone near gene in cell line
Measurement: histone DNA-binding by ChIP-seq

Genes, continued:
SBDS, BCAP31, GFPT1, NEK2, SDHC, SMARCC1, PRR18, KLHDC7B, PRKAA2, EIF2B1, COMMD2, CLOCK, UBE2D4, STARD4, DOCK3, NUDT2, REEP4, GMFG, PHF6, CHKA, UBN1, SENP1, VAV3, PARP3, ZNF112,
SNORD65, ZNF569, SNX33, ARHGEF11, P2RX2, CITED2, EPCAM, ZNF786, ITGA1, MPP7, TEKT1, ARMH4, MRM1, SLC7A6OS, SH3KBP1, GPHA2, OCEL1, ZNF483, TMEM9B, UHMK1, LRRC23, IL1R1, KSR2, CSDE1, TMPRSS12,
CASP8, HR, MIR92A1, BICRA, PLEKHG3, PON3, ZNF205, MRPS33, ARPC5, CELF3, HROB, ZDHHC13, MIR27A, ATPAF1, NDUFS5, NUDT17, COX16, THBD, ZCCHC10, OR10J1, TCP1, H3-5, BAG6, HORMAD2, RHPN1,
PHTF1, ADPRHL1, TEX261, TBC1D20, LYRM1, LRTOMT, THAP1, PKIA, LENG1, HIVEP2, TAB3, COMP, IFIT2, FAM171A1, ANGPTL8, AZIN2, MRPS24, WIPF1, ELOVL4, FRG1, PCDH17, RXYLT1, PARP12, DBNDD1, FARP1,
RMI2, TBC1D5, TANGO2, LDLRAD1, KCNMB4, SHISA5, EMB, MRPL17, PACS1, TIAM2, ZSWIM9, NADSYN1, CHMP3, COX7C, ARHGAP29, C18orf54, INHBC, FDXR, ZC3H6, TTC22, BRCC3, HSPA12A, PTPRH, YBX3, NMNAT1,
FAM43A, TDG, RAB27A, TEX26, SPTLC1, MNMIP1, EBF2, PURG, WDR75, GDPD5, CCDC18, RHPN2, SRCIN1, PRRC2C, SPI1, GSTO1, POGZ, KCNA3, ASS1, EEF1D, DOK3, RTN2, LRP12, GPATCH11, EPHX1,
POLR2I, GABPA, AHI1, NAA30, HEMK2, C7orf25, FAM53C, CILP2, SNORD72, DMAC1, HSD17B10, DST, NCOA4, SPINT2, CRISPLD2, MIR338, RTL8A, TMOD4, PCDHGA12, WDR36, FGF2, RIPK4, ZNF518A, ACTL6A, TAPBPL,
TYW5, NR0B2, NDUFA12, ADAM17, RUNX1T1, ZDHHC20, OR6K2, MRC2, FNTB, ABHD13, PFDN5, RASAL1, PTPRA, SLC12A3, INPP5F, TAS2R41, POLL, LYST, PTK7, MIR23B, LRRC14B, SMIM20, ZNF317, COQ3, TTC32,
CBX2, TAF4B, IL6R, PPFIA1, MAPK13, ZNF43, SNX31, ADSL, ALDH5A1, BTK, CCDC116, CEP43, DNMT1, EDEM3, EIF3J, SYT14, TMEM135, CINP, POU2F2, COA7, FARSA, PPP4R2, MVP, DIABLO, CASP2,
DSEL, RALGAPB, NFRKB, ALG2, HSF1, MED6, FLNA, PLEKHO1, C2CD4C, MRPL18, RPP14, TRIM23, THEM6, TMEM25, TRIM27, HACD1, TRMT44, VPS29, TSLIG3B, SCAI, NCKAP1, DENND3, CEP290, ABHD17B, LYNX1,
GUCY1A2, ADORA1, RAD51, FBXO36, GAB3, RUNDC1, C1D, MYO6, TMEM38B, CLCC1, THOC6, HECTD2, CDC14B, MIR200B, MAMDC4, AHRR, FOXD1, FKTN, MIR365A, TJP2, LCORL, REV3L, DUSP3, GPR183, HEBP2,
SPC25, PSD3, ZC2HC1C, TJP1, CEP152, CDAN1, H3C10, PCLO, KLHL35, OSGEPL1, TXNDC11, RNPEP, CTSC, SPIN4, FCHSD1, SNORD45B, ZFP14, RIBC1, RNF2, RGS2, HADH, RRAGC, TMED5, TAF1C, LGR4,
WWOX, LHX4, AQR, KAT6B, TNS3, BTBD1, COQ4, FTL, TLE1, GPC5, MRPL16, CYP4V2, HPN, FAM227A, TTLL1, DNAAF4, LRRC66, SLC25A53, RECK, PTDSS1, KLF15, UROD, RBM7, PDCD2, RNASET2,
CPLANE2, HOXD1, NDUFA7, ANKRD60, THUMPD1, GULP1, PIK3R5, RBBP6, COLGALT2, PCBP2, TXLNG, NOTCH3, RAMP3, PCTP, TOE1, TFR2, MIR532, RPL9, BMP8A, KANK2, YIPF1, PLCB2, NES, TBX4, TTC33,
UPRT, TSR2, PBX3, SOX8, ETS2, SPATA32, MRM3, SPRYD7, RIOK2, MRPS23, STAMBP, RBFOX2, RPL22L1, LRRC49, WHR1, SECISBP2L, SMOC2, TCF23, TXNL4B, PNPLA1, SLC25A29, CHIC2, IVNS1ABP, MIR301A, PRSS41,
NF1, GPN1, COG6, ELL, TDP1, NPEPL1, EVC, TEAD4, UNC13B, POLN, THNSL2, PTPRE, SNAPIN, OMA1, PIK3CG, KCTD1, ZEB2, MARVELD1, SLC19A1, LYZL4, PPP1R3F, SLC17A5, DET1, COMMD6, VSTM5,
ANKRD28, SHOX2, POM121, FASTKD1, SPIN1, LMLN, HUS1B, MPPED2, DACT3, DLAT, DDX50, RORB, KDM2B, AGO2, AKR1E2, MCIDAS, GALNT12, GRIFIN, PXDC1, AAR2, MCUB, IMMP1L, DNAJC2, ERO1B, COA4,
TLR6, BCOR, ATAT1, THPO, PIGW, RASGEF1C, GNG10, STARD5, PLA2G3, AUTS2, VPS26B, ZBTB46, PIGG, BLMH, FOXO1, GOPC, IRF6, CAMKV, USP40, TRAF1, ZC3H12B, TRAF2, PDCD2L, MSL3B, BCAR1,
PTTG1, TRAPPC4, ERICH4, ACER1, RPL10, ABCG8, ABLIM3, FAM76A, SDHA, SAAL1, ARMCX1, ITGA2B, ZC3HAV1L, TESK2, NDUFB2, MALT1, DDX11, MIR33A, CREBBP, PSMD3, PTPA, ZCCHC7, KCNQ1, ATF7IP2, KRABD3,
TPPP3, SLC7A7, DENND2C, HMGCLL1, PDGFB, SIRAL1, COPB1, TIMM44, DLX1, GLMN, XKR7, MASP2, SNHG7, KLHL33, MAST1, ARHGAP11A, PPP4R3B, TOP2B, FBXO41, RAB40B, MUC1, RSAD1, RBMS2, FBXO9, DMRTA2,
DNAJC7, PPP2R5E, MOCS2, SLC67A2, RPL39, GPD2, CCDC17, NFKB1, MRPL3, DNAJA4, MTMR2, HAS3, ICAM2, BCAT2, TSTD3P, TMX3, MAP3K14, EIF2AK4, KIF2C, TRIP13, SIAH1, PRPSAP1, OTUD6B, BRME1, MAP6D1,
ACSS2, ZNF768, ENC1, DCUN1D2, CNIH1, PANX2, NCKAP1L, LOC100505767, MRPL45, ESYT3, B4GALNT1, CLNS1A, C11orf16, GLT8D2, MYO3B, WNT2B, RFXANK, DNAJC27, SUSD3, PPAT, MFSD12, UTP3, TRIM41, GALC, TMEM150B,
PLAU, CCDC184, ZDHHC9, D2HGDH, CFAP410, MTIF2, WASF2, GIP, PPP1R12C, SPRING1, IER2, SALL3, SYMPK, ZNF354C, FARP2, EIF4G3, GIMAP5, PHB2, LYSMD4, JMJD1C, CPPED1, DGKH, COPS7B, RMDN2, OAS3,
LIN28B, RNF138, RBM28, UTP23, LRRC40, PTGER3, SENP8, COX6C, CCDC15, HPS3, SPATA21, TTC39B, HNRNPLL, CABYR, NPL, CD248, ZNF638, MTMR1, NDUFA10, CHRAC1, C19orf81, TMEM63C, ADSS2, TMEM128, ANAPC4,
SKIC3, NBAS, MBIP, DENND2A, GPATCH4, MLXIPL, GMNN, RUSF1, FGGY, GNG3, TMEM91, NCLN, NAGK, CSF2, ROPN1L, CKAP4, OXSR1, IRF2BP1, PGPEP1L, CLDN5, SNHG5, MRPL1, GRM2, SMPDL3A, PGGT1B,
SLC27A5, PIGK, NMD3, GFM1, H2AZ2, PDK4, SLC25A46, SEPTIN6, MIR31, MISO1, PIGY, SIRT6, PXT1, GMDS, SNAPC3, ZC3H11A, IPO8, CGNL1, NEU1, SSBP1, MCUR1, MPC1, MAP1S, HEXB, WSB1,
VWA1, MTCL1, SGCA, TRERF1, SLC26A11, MPND, GPR135, FADS2, UPK3A, RAB3B, ARHGAP12, GPC1, LRRC75B, SMPD2, PRKD1, MEIOB, PYROXD2, PEG3, AP1G1, OSTM1, MAP9, APOA1, AADAT, ZW10, KCNK4,
ACP6, HEATR3, TGFBR2, RAB11FIP2, MAP2K6, HNMT, PARP14, SNORA24, CCT3, CPA1, GCH1, ALPL, ANKRD2, HCRT, GPR3, SAMHD1, MGAT5, CCDC63, CBFA2T2, RNF41, RALGDS, VANGL2, COX15, VSIG10, PLEKHA3,
ELAC2, PRPF18, APAF1, EIF4H, DDX28, LANCL3, USP18, RTN4IP1, NEFH, POP7, SUGCT, DHX8, TTLL9, INSR, PRR13, POMK, HTRA4, MUSTN1, BOP1, HYCC1, ESYT1, ZDHHC4, MAB21L3, TRIM44, DHX15,
C2orf72, LY6G5C, MAP3K5, HUS1, EPB41L1, MAP3K20, DHX16, SDHAF4, VPS41, TCP11L1, RNF34, AGBL4, MAPRE1, SRRD, LRP1, PARD6B, NEDD4, LIG1, ZFYVE19, VTI1A, PRPF19, CBLL1, SAXO2, GAREM2, MIR19A,
PHKA2, FAM199X, DDIT4L, EHF, PPFIA4, CST3, HMG20A, MAPK8IP1, PDHA1, POFUT3, CCER2, ADH5, FAM234B, NDRG2, MIR345, CPQ, AP3M2, MGAT3, NAT8, DDB2, PSMG2, EML6, TCAIM, PTAR1, FAM117A,
ODAD4, ALOX15B, BEX2, BRAP, PLEKHA1, GGA1, ST8SIA4, ECHS1, SLC25A30, CYP51A1, SPON2, MPV17L, PLA2G15, MANF, PLEKHM2, CEP83, CYP2U1, MTBP, SAT1, ABI2, IRAG2, RASD1, TLR5, ADGRG5, CENPK,
SLC68A1, TMEM45A, NOL10, RNF130, ACVR2B, RGS16, LPAR1, LEMD3, AXIN2, DOK7, NEK5, ANKRD39, CERS5, PRR19, RIMOC1, CNIH3, METTL16, SNRNP200, WBP11, SLC25A12, PSMD6, LSM14B, SDR42E1, ARHGEF28, UXT,
SEC63, SLF2, ZNF629, NCOA1, TEAD1, SLC38A2, PRLHR, RIC8B, AIFM3, METTL23, SLC35D1, MCM8, TECPR2, FLII, CAMSAP3, GPRC5C, SDHAF3, OSBPL7, COX10, HBG2, MIPOL1, TSN, PARPBP, WDR77, PRUNE1,
CCDC83, PORCN, VAX2, MILR1, DPP4, MIR3065, SNX30, NELFE, RAVER2, CYP26C1, HNRNPU, CFAP44, SLC38A12, PDCL, CORO6, ARMC2, IL15RA, SPAG1, ARL5B, DESI2, COA8, TM2D1, GPATCH3, RAB28, LCLAT1,
RIIAD1, SH3RF3, F7, YARS1, RRM1, FAM149B1, RASL11B, IRAK4, TNFRSF11A, SLC49A3, TMEM138, ARMH3, RNF25, HCCS, OSTC, CRYAA, HMBOX1, FBXL13, ALAS2, HACL1, DNAJB3P, SGCE, JKAMP, MGMT, ASB13,
FOXI3, DMAP1, BID, MRPS18C, CLIP2, PFKFB3, PNPLA6, COMMD3, TECPR1, ACAD9, DNAAF9, TNFRSF1A, TTC12, CAPNS1, BBX, ARF5, ARFGAP1, MRS2, RAB23, DHRS3, COL6A2, SMPDL3B, RPS4X, SCRT1, APOBEC3B,
SSR2, CD200R1, LOC100130301, TRMT11, MRPS15, RPS11, REEP5, SLC30A3, ZMAT5, SCN3B, NUDT6, CTSK, KICS2, CSTL1, LETMD1, ANKRD34A, TMOD3, DIS3L2, LRRC8E, B4GALNT4, GLS2, GJA1, H3C11, MAP1A, AUP1,
SWSAP1, TTLL5, RNFT1, ORMDL2, PRAMEF8, AURKAIP1, IGF2BP2, TMEM240, FIMP1, AGAP3, KLHL27, CD14, TPCN2, ZBTB26, TGFB2, SLC3A1, DZIP1, DMRTC2, CTNNBL1, SLC12A4, ZZZ3, NDUFC2, TTC5, DTWD2, C17orf100,
LYPLAL1, ZNF316, METAP1, SLC4A7, POLR3A, BUB1, TRIM16, UBE2I, SNUPN, SHISA4, MYO5A, NEUROD2, SLC22A8, PSD4, CAB39L, SNAPC4, GRIN2D, TPPP, FAM178B, RABGAP1, SEC16A, LAG3, RNF135, POU3F1, PRDM1,
ALS2, ZNF226, G6PC3, AGK, SLC25A27, SLC12A8, HNRNPH1, LTBP1, WDR70, NPEPPS, SEPTIN3, MAP3K7, ASB7, GPRIN2, SAMD5, FNBP1L, SLC10A4, REXO2, PKLR, PDS5A, MDP1, GTF2A1, LOC100652824, RPS19, TTC4,
PSRC1, CLDN25, MIER2, MITD1, MKRN2, GOLGA5, SH3BP4, CCDC177, DSP, ZNF319, PPIA, SIX4, MYO5B, CRTAP, NDUFAF1, SLC22A17, SEC14L4, CFAP36, MED4, FABP3, ZBTB25, ALDH1A2, EEIG2, DNAAF10, HDDC2,
CAPN2, PRRG1, CADM3, AHSA2P, MAFA, TSLIG2, ZMYM5, AP4E1, ISOC2, CST7, EXOC8, SDHAF2, ZFP2, UCHL1, ADAM22, ZMYM2, TUBB4B, BATF3, RSL1D1, PTGR3, FAM187B, ZNF251, IQCB1, GOT2, DTD1,
FAM107B, PCP2, MRPS10, TADA3, IGDCC3, RTN3, UGGT1, C1QL1, ZNF595, ATOH7, TSLP, EPB41L2, SLC39A14, ATG12, RNF20, DMAC2L, C3AR1, MED17, PNPLA7, CHEK1, CCDC93, ENPP1, LHFPL5, GALNT11, MFF,
MYG1, ALMS1, XRCC5, MARS1, WRAP73, RPL36AL, ERCC8, COL4A3, DHX36, FAM193A, TLX3, LRRC58, SFXN3, SIL1, OGFR, PFKP, CHGB, CELA3B, GTF3C5, VMA12, ADSS1, MS4A2, WNT10B, TMEM184B, MDN1,
RASD2, NDUFS4, RAD17, SLC27A4, ZNF260, FAM156A, GSG1, SNORD68, BCL7C, SEPTIN5, LSM1, ADAP2, FOXM1, SLC25A16, SAMSN1, BICDL2, DYRK4, TOR4A, UBE2N, KLHDC8A, VPS39, SMG6, PSMD13, LGR5, LPXN,
ALOX5, POLD4, ABCG2, RBM27, SDAD1, RABEP2, TRIOBP, TDRD5, TPM2, SCARNA9, IRF4, GALM, SNAI1, PPIL4, PODNL1, RNF149, POLQ, H2BC27P, TNIK, ABCA5, GATM, IKZF4, ISL2, SPDYA, TCF4,
ACCS, ARMCX3, EBF4, SNX11, SNHG11, FLI1, GCSH, NDNF, TPD52L1, HGD, CYP2R1, RAPGEF3, KATNAL2, BAIAP3, GNB4, JAG1, FBXO44, DBT, PML, TPD52L2, IRX3, MFNG, URI1, TMEM106A, PRKX,
HNRNPC, TSNAX, PCBP3, HEYL, C6orf47, ARRDC3, CASS4, SOBP, CYTIP, FADS6, PARD3B, GPR155, CX3CL1, MON1A, H4C2, TMEM220, PIK3C2B, TULP4, MIR542, CDR2L, SERBP1, EIF3D, KLHL18, TACO1, MMP19,
POU4F1, TMEM82, IMMP2L, PLK3, RPS28, TSPO, NAPG, DSE, MIR486-1, MOB3B, JAGN1, C17orf107, SSX2IP, GEMIN6, RNF150, PGLYRP1, IDH1, MANSC1, RBKS, CENPI, BRD9, IGBP1, SLC51A, SEMA6A, PIM2,
PRDX1, NFIX, PTP4A2, PMM2, PI4KA, MC5R, ZBTB34, TSC2, PBK, RS1, CFAP58, GNAO1, DHX58, RAB2A, COPG2, MST1, ZNHIT3, DENND6B, RBM41, GTF2H2, IRF2BPL, TMEM17, DTYMK, CAVIN3, CA14,
B2M, NSMCE4A, PNPLA3, ZDHHC17, RDH14, P2RY1, ZBTB18, FGF18, ZYG11A, MEF2B, PLXND1, IFI27L1, RRN3, RND3, SLC66A1, JMY, RBPMS2, ARC, CLDN9, FANCM, SLU7, MAP10, ARL4C, TTC8, FANCA,
MYCL, BZW2, WHRN, TIGAR, FBXO43, FBH1, LSP1, C16orf95, TMCC1, NPPC, CD52, EGR3, PPHLN1, SLC2A13, DNAJC17, ORC6, EFL1, BORCS8, CPXM1, ARF4, C9orf50, TICAM2, NAPB, ZHX1, DMKN,
ZGLP1, CYTH2, RUVBL2, EFHC1, FLVCR1, WDR45, PITRM1, PPP4R4, HSD17B12, HEATR6, HDAC1, TLL2, ZDHHC15, NFAM1, CORIN, CHD1L, BMPR1A, RRM2B, FASN, POLR1H, CFAP210, WDR54, ZFHX2, JMJD6, PELI3,
GPR62, DZIP3, SZRD1, TMCC3, KIAA1328, ARHGAP33, SLC4A2, TMSB4X, SNORD47, METTL2A, MSTO1, HMX2, SPTAN1, PNP, TIPRL, PCYT2, FMO5, RAP1GAP2, EYA3, TRAPPC6A, RPAP3, CLEC2D, MT3, PGBD1, PLA1A,
ZNF250, RNF214, METTL25, RIPK1, IL34, LDLRAD3, PPP1R13B, GFOD1, BRICD5, MAGEE1, CLASP1, NFXL1, LRRC46, NKIRAS1, GRK5, ACTR8, DDX43, INPPL1, USP28, HERC3, DUSP7, PAXBP1, PCDHGB7, RMDN3, ITPRIPL1,
DARS2, ZMYM6, INTS10, SCFD1, PHLPP1, CACTIN, PPP2CA, CTU2, FREM2, AP5Z1, C7orf57, SLC18A2, NUDT3, GDF3, FAM161A, CDC5L, NUDT16L1, TMEM98, POLR2D, YME1L1, ZNF175, MFN2, OAZ2, DNAJB14, PANK1,
NAA60, AVP, U2AF1, GUCY2EP, POLR3GL, DYNLT1, TSEN2, FOXJ1, NSRP1, LMTK3, SLC17A4, BAK1, MED18, LY6G6D, ZBTB12, TMEM181, MPST, LRBA, ZNF442, EVI2B, SNAPC5, ECT2, MAN2A2, TC2N, ZNF575,
HABP4, CSRP1, WLS, MAP3K2, GPATCH1, MEAK7, FAM8A1, C12orf71, SFR1, PPP3CC, ICAM1, ACAD8, DPYSL2, TAF13, MYO9A, CYBC1, CHRNE, FOXE1, NHERF4, H2BC1, ANAPC15, FYRD1, TCF7L2, FAM114A1, FLNC,
RIOX2, NAA40, FAM181B, TERF2, TTLL3, VCAN, AP1M1, EPHA10, GAA, ROMO1, EBPL, EPB41L5, SMIM19, SESN3, MAPRE3, CLDN12, TBC1D19, SLC30A6, TNFSF9, DUS2, EEIG1, ABCA17P, NIPSNAP3B, SPAG6, BBS4,
APEX2, SNX15, SLC9A9, ITFG2, YJU2, SMYD3, RSF1, PTMA, MTERF4, LMO7, ZNF367, GTF2E1, AHNAK, WNT9A, SELENOH, OBSL1, FEN1, SDHB, LZTS2, C2CD4A, RTN4R, VPS35L, SPTSSA, SERAC1, NLRP3,
EPHX2, OLFM1, MAP1LC3A, CLTB, SEC61A1, TUSC1, ATG16L2, RMND5A, ETS1, ZNF263, SIKE1, ACTN2, ALG12, TSR1, SLC6A8, NEXN, OLFML3, PIK3R4, LY75, KCTD17, C3orf80, NEURL3, HEY2, PTK2, DNAJB13,
BHLHA9, PIGZ, UFM1, GTF2A1L, TRPC4AP, OGDHL, NUAK2, ACE, RABAC1, DCAF12L1, RBM5, TM6SF2, FUNDC2, ABHD18, EVA1B, CAND2, ACKR3, OCRL, RASSF5, ARID5B, ARL10, DNMBP, TMSB10, LNX2, RSBN1,
PHLDA2, PON1, TTC14, FDX2, PTDSS2, GSK3B, C2CD2, FGFBP3, PWWP2B, RAB11FIP5, USP25, IMP4, SH2D3C, MIEN1, ATP10A, CCNDBP1, HSPA2, SLC25A19, CCDC27, DDX42, MAST2, GNB1L, C5orf63, C16orf54, TENT5A,
ITGA9, HLX, ACER3, SMURF2, EBP, FCSK, TOP2A, CGN, CNPY2, DDX31, GRTP1, C1orf162, IL10RB, DBNDD2, CYB5B, TUBB4A, SNRPA, ITPKB, UQCR10, UBR3, UBE2D1, PSMA4, SWAP70, PAQR3, ID2,
S100A14, ZC3H7A, AMHR2, SRSF1, TRPM1, THOC1, LTBP3, RAPH1, MRTO4, MAFB, HAUS7, MRPL10, C1QTNF5, POLA1, BSN, CPSF3, PHLDB1, ST8SIA1, CDH24, AKAP13, IDH3A, ACER2, HECA, MPZL2, ITM2A,
LIX1L, CYP1B1, SCAPER, GTF3C3, HDAC2, ATPAF2, S100A11, VANGL1, MON1B, FAM221B, OPN3, SLC8A2, ZNF777, GKAP1, RPS23, SNORD69, TMEM59, MIR2861, C1GALT1C1, EPS15, SLC4A11, HSD17B7, FIBCD1, ALK, ZNF93,
ZBTB1, HSPA1L, EML4, ATP13A1, ITGA6, TESMIN, GLE1, TRIM2, BMP2, ETV1, ALKBH1, RIMKLA, TRIP12, RAD1, CD55, TSPAN9, RHEB, PRKD3, SRPRB, RRAGA, RUSC2, PDXK, PSMB5, SLC25A20, TAMM41,
PHF2, HCAR1, NOL8, OSER1, TPR, CDK12, GALNT6, PPP1R14A, TEX30, ODF2, POP4, PEBP1, PSMC5, BOD1, TSPAN18, SLC22A3, LEPROTL1, COQ7, FYN, GHRL, INSM2, CD72, EIF2AK2, LIMS2, ARMC3,
SLC25A15, ABCD3, SH3RF1, KCNK13, STXBP2, WNT2, ODR4, EGFL7, ABCC4, TMIE, NOL7, ZNF703, CSTF2T, GSAP, PLEKHM1, CFAP276, LRP4, CNBD2, CMTM6, ELK1, BCL2L15, MYO3A, TBL2, BCLAF1, PALB2,
MFAP1, SMS, ENY2, RGS9, RAB5B, MTFR2, WT1, PRDM5, CABP1, TGFA, BTBD7, KIF26A, EVC2, RYR1, SOCS5, PLEKHF2, PRSS12, THOC3, CHURC1, NTRK1, IQCE, TIMM21, MAGIX, FGD3, YIPF4,
PARM1, FECH, DDRGK1, LPAR2, SNORD52, HSF2, SYNGR3, PRDM9, HBEGF, REM1, KPNA3, ELN, RGMA, GNB3, TMEM14A, STAG2, ATP5MC1, PTPN18, CDKN1B, PHB1, FANCL, ZNF516, TRMT10A, KDM4D, ZBTB37,
GPR179, ACVR1B, SVIP, IVD, NEK9, PUS10, LIPH, DPY19L4, GRSF1, SPSB2, NKD1, TIMM22, NRIP2, FAM184B, NTSR2, CRISP2, LRCH3, NAT2, NFATC1, ZFAND3, FOXQ1, XBP1, MYBPH, POU5F2, TMEM210,
C8orf76, CLEC10A, ZCCHC24, MRGBP, ENPP5, FHIT, ASPHD2, HSPA8, SNRNP27, ARFIP1, MYOZ1, MRPL44, MCCC1, PARL, GRIN2C, NPC2, CHMP4C, TCF15, KDM6A, MIR146B, ZXDB, ERRFI1, INHBE, DTNBP1, STXBP5,
SYNGR4, CBR4, DDX1, TDP2, IL2RG, CCNB1IP1, C8orf48, TXNRD3, ERICH2, KMT2B, TYK2, GOLT1A, GLIS3, LYRM2, METTL22, PHYHIPL, IGSF8, TPRG1L, RPUSD3, LXN, ZNF627, PDIK1L, MGAT2, BAIAP2L2, TRPC3,
KIFBP, SLC38A3, POLR1E, CCDC181, TOPORS, ZFYVE27, TMEM221, RTKN, MBNL3, MED10, ADNP2, TWF2, ERP29, PXYLP1, IBTK, MRPS26, UBE2A, CCDC150, NR4A3, IL11RA, RBAK, CHAC2, RIMBP3, CNDP2, ZFTRAF1,
NUDT13, MAGI1, NCBP2, GRB10, ADA, LZTS3, TADA1, RPS6KL1, LSR, MTRES1, COX7A1, BTBD16, ZNF318, CHRNA5, TMEM70, CXCL10, SF3A1, ANKRD53, ENO2, WDR53, CCDC69, TMEM192, TDRD3, SEC22A, ADCY3,
FAM124A, SLC31A2, PSMB1, PARP11, GCC2, SPTBN4, PLEKHB1, CHPT1, DRD4, APH1B, LIN9, WTIP, CNMD, RHOV, ECD, GAL, IFIH1, ZNF410, TRAF6, C6orf62, RUNX2, ABCA1, ZFAND1, EEF2KMT, PGCKA1,
STC2, CRBN, TMEM18, LDHD, TRAF7, WARS2, DYNLT3, CEP44, NXNL2, ESR2, GPC2, TMED1, COX6B1, BRIX1, FAM13A, UBL7, TANGO6, HOGA1, WDSUB1, GSPT2, STX1B, NEMP1, ZFP41, P4HA2, RASL10B,
SNORD34, PCDH12, RNF180, TBCK, ITGB3, ZNF202, ADAM1A, PPME1, AGAP2, IFT20, POC1A, FANCG, ING2, PCIF1, ARFRP1, PTGR2, LASP1, SLC5A3, ANXA4, PNPT1, CHLSN, CAMKMT, ARHGAP31, ANTXR1, ZNF346,
CHCHD6, NOTUM, MMP15, WDTC1, ANKS3, NRXN2, VPS9D1, HPDL, MYL12B, TVP23A, ESRP1, CELSR3, SPATA6, PPIG, TREH, PTGS1, PDE7B, CNOT2, FIZ1, TRIM14, TTC27, SLC39A11, PPP1R3G, NDC1, RAD51C,
ZDHHC23, SRA1, UNK, MAN2A1, TBC1D13, EFNB1, TGS1, IFT172, GAS2, ZNF12, ELF4, MAK16, LARS1, RAD51AP2, RAB39A, WDR20, MIR449C, CIB1, MRPL50, LMBR1, HPRT1, ETV3, MFSD6, ME1, ATP2B1,
PKP3, ETV4, ZNF467, SNAP29, ZHX3, ZNF565, EFNA4, DHX30, TM7SF2, GUCY1B1, SNX13, RFX3, MYO1H, MED23, TADA2A, NDFIP1, STX8, FAM229A, MFSD2A, KDM5C, SCLT1, AWAT2, SEC61B, NR3C2, MIRLET7I,
NDUFS2, SELENOT, MAB21L2, NFKBIA, NAB1, LAMA5, ALDH1L1, ACBD5, SMAD5, RSPH1, NXPE3, ANKRD36, CENPL, PHACTR4, LACC1, APOOL, RYBP, TMEM87B, CHMP2B, MCTS2, NF2, SNRPB2, ARMC12, MESP2, GPR137B,
BCR, CBFA2T3, GLYCTK, TRIQK, PEX13, MOB4, MANEA, LANCL1, MIR129-1, IRF5, ARFGEF2, EPM2A, IL18BP, C1S, CC2D2A, RLIM, KANSL3, ACOT6, FN1, CRLF1, UBE3D, SMDT1, HILPDA, USB1, CORO7,
PIK3C2A, LIF, MARCKSL1, SNCB, OAZ1, SPINT1, ZNF22, ZC3H14, DLEC1, PRMT3, CAMKK1, NR2C1, PPP1R42, SH3BP5, LGALSL, TRIP11, MCAM, BRSK2, SFRP5, TWSG1, METTL18, WDR3, CAPZA2, EDEM2, WDR38,
ATAD3A, HMGB1, PLSCR4, P2RY2, NT5DC1, CEP295, SNHG8, SLC29A2, MIR30A, SMC5, MYO1A, DCLRE1C, TOPBP1, GPRASP3, SNORD35A, CDC16, RAB13, PRKCG, TRIM32, SNX19, CIB2, CSRP2, IFT56, CCR1, PACRGL,
NT5C3A, GTF3C2, FOXJ2, CRIP3, PRSS44P, HACE1, ARK2N, FBXO30, ELP2, PNN, PPWD1, CEBPB, IFT46, ACOT1, QTRT1, ST3GAL1, SPAG4, CD6, CREB3L1, SCFD2, KLHL20, AAMDC, PRKAG2, ANKRD50, NUBP1,
INTS11, MC2R, NOXA1, CBFB, FZD6, NAT9, NMT2, DRC7, UBA5, IRGM, IFT88, SLAIN1, USP2, FRY, HFM1, MACROD1, MYL6B, FIG4, DNMT3L, C1QL4, P2RX5, SLC6A20, SLC35A1, C2orf68, ARV1,
INPP5E, CDHR5, FAM163A, VPS33A, ELK4, AGAP1, KLHL10, HRH4, ZNG1A, MAP7D3, MEI1, ABI1, CSF2RA, ARHGAP28, TAF6, STAT2, DNAJB7, SMYD1, CYRIB, POP1, PRSS48, CADM1, MPP2, FAM120C, ELAPOR2,
C2CD4B, IPO5, NUDCD1, EXOSC9, CFAP299, ZNF182, HIGD1A, SEC23B, MRPL42, OGT, PHC2, NUB1, ESAM, THBS1, CELSR2, NME1, MRPL21, NREP, EPOP, PQBP1, METRNL, EEFSEC, TP53INP1, MIR875, TTC34,
ZNF780A, SMAGP, C12orf43, FAM20B, PAM, ATR, MORF4L2, TPMT, EXOC3L4, GCN1, STAM2, CFAP96, MTHFS, ATP2A3, PALS1, NLRC3, SEH1L, HLA-A, TAMALIN, LAIR1, ANGEL1, KASH5, DOC2A, TTF2, PRDM4,
HTR1D, KIF3C, FAM174A, UTP14A, PROS1, ANXA5, ZNF790, ATG4A, BTNL10P, RSPRY1, CIART, METTL17, SLC35G2, GPR157, H3C6, SYAP1, FKBP14, GPHN, DHX32, SKP1, NPHP3, PSME4, SPATS1, PLEKHN1, SMIM13,
IFTAP, TSC22D1, ITGB7, PLOD2, ZMAT3, FGL2, LRRC28, PRKRIP1, APIP, CKB, CUL2, JAM3, NGDN, CCDC110, PHYHIP, SMIM18, DARS1, IL17C, TSPAN10, DHRS11, ATG4C, ZNF169, NSD2, NPM3, AEBP2,
POLR1HASP, UEVLD, ZNF664, GPRIN3, BCAR3, HAL, FOLR2, FHL5, ZNF559-ZNF177, TUBGCP2, MRPL40, NR1D2, TTC21B, PLK2, DHX29, ENTPD7, APBB3, TRPM5, TMEM121, CDK19, SLC25A40, FGF3, MIR92B, TPD52, TMEM268,
WIZ, TTPAL, CMTM7, PLP2, OLFM2, PPM1K, GGT7, LMAN2L, KIF3B, PIK3CD, TMEM151B, DHX57, DENND2D, ZNF407, RGCC, SKAP2, TOMM20L, KCNJ4, SLC7A9, PIP4P1, AK4, TSHR, CDC42EP5, COPS4, PRKCQ,
FAM174B, GABBR1, FBXO22, RNASE12, NIPAL2, TRIM67, C1orf54, ADGRE5, PAPOLG, RNF157, DCTN3, CACNA1B, WASL, ZNF23, UBFD1, EPHA4, DLG1, RRP9, ZCCHC9, SUPV3L1, IGFBP7, CA12, INPP1, PLA2G4C, INHA,
CREBZF, ZNF623, PLXDC1, PLET1, KCNQ4, GLUL, COL1A2, NOP14, FNTA, GPATCH2, ARL8A, RBM10, GNPDA2, MFSD8, ZNF280D, OLFML2B, DNM3, FUT7, LYPD4, SNORD88C, GCHFR, DOCK6, RERE, PEX11B, AP3S1,
GNMT, LOC728392, MYADML2, MRPL41, CCDC28A, BTBD18, FBXO4, PANX1, RGL2, IRGQ, LILRB3, ATP10D, SLC1A7, DDX17, TSG101, ZDHHC18, EIF2AK3, YTHDF3, ATP6V0E2, DNASE1L1, MRTFA, CFAP70, PRG3, SHKBP1, MTCP1,
DCAKD, SLC27A3, CTCF, LBH, DEPDC1, EZH1, PUS7, METTL24, ADORA2A, OSGIN1, CHD8, PPP1R3B, REEP1, PACS2, SLIT1, BBLN, F2RL2, MPHOSPH8, CDKN3, RTRAF, P2RX4, CROT, LMAN1, AASDHPPT, C9orf40,
CCDC86, MIR328, DALRD3, SMIM8, BCL7B, PIGU, SNTB2, ELOVL3, SLC26A4, PDRG1, SMUG1, PCLAF, DNAJC18, DHCR24, EPHB2, ARL15, RIPPLY1, CNOT4, NRROS, PRR5, KDSR, HSP90B1, MIR190B, GATA6, AKR1B10,
RAET1E, PEF1, SLC19A3, MAN1A2, RGS7BP, SFTPB, NXF2, ADRB1, PSMA6, SNORD111, GNPNAT1, KPNA6, TLCD3A, ZDHHC1, TARS3, ATG2A, STING1, MRPL19, UPP1, MYBL1, PDHB, HECTD3, MRPL55, KIF3A, IL23A,
CCDC88A, RBBP9, SPICE1, ORC3, TMEM231, GLIPR1, ANKMY1, KCNJ11, STARD6, PYCR1, ASH2L, LMBRD2, COG7, RNF220, SLC25A33, EXTL2, ZNF354B, GDAP2, FOSB, EXTL3, ZNF521, NUCLEOLIN, KIF17, IMP3, TMEM219,
TBC1D22A, EHMT1, FAM168A, STAT1, LEO1, GINM1, TRANK1, VIPR2, MIR15B, LCA5L, DUSP5, KANK3, PLIN4, DIPK1B, C19orf44, ZNF784, KCTD7, BOD1L1, PLBD2, LAT2, NPLOC4, SAMTOR, AEBP1, GPR137C, GPR153,
BEX3, IGF2-AS, TMEM160, APMAP, HHAT, MIR202, PHKG2, SBK2, ACAT2, EXOG, LACTB2, SPMIP4, DACH1, MAGOH, ZNF519, SERPINI1, NDUFA5, PROSER1, SNTG2, LRRIQ3, EPC1, SPECC1, DCAF8, EPHA7, XYLT2,
TMED4, TMEM59L, CLPB, MED12, E2F1, PIK3AP1, MDH1, PDP2, TSHZ3, SPCS3, AOX1, ALG10B, PCYOX1L, GPX7, EMG1, CLIP1, PEX3, RESP18, TMF1, LRIG1, CYSTM1, DLG5, ACTL9, SLC25A43, SLC6A19,
MIR24-2, SELENOV, TXNDC12, NUP160, UBE2S, YES1, GFM2, DLGAP4, EMC4, UBE2Q1, MAP4, CDC25C, PIP4K2A, MAGI3, REPS2, MED21, C9orf85, UNC13D, PPP1R36, PNO1, INTU, DUSP11, CRABP2, MANBA, OTOS

Gene list: H3K4me1_erythroblast_mm9_1
